Organism: Homo sapiens
Source: Enrichr library MAGNET 2023
Set type: genes differentially expressed in disease samples or models against controls
Resource: https://magnet-winterlab.herokuapp.com/

Genes (2957):
FYRD1, FICD, PEX16, CRTAP, SNRNP27, DDB2, RHBDD2, LPIN1, RYR3, B4GAT1, SRGAP1, ABHD10, BET1L, ARL14EP, TSR2, ARCN1, TMED10, CEP20, ABHD3, SLC39A12, LRP12, FGF1, NSFL1C, ALG1, DYM,
IDH3B, TLR4, PER2, PPP1R13L, TROAP, ARVCF, PELI3, NAXE, TOR4A, FDX2, MTCH2, RPS4XP3, MON1A, AP2A1, TWSG1, MYRIP, PLXDC2, DYNC2I1, PREPL, SEMA6D, SUCLG2, SLC25A46, P2RY14, ARHGEF4, PLEKHA8,
POLA2, SLC35A4, PSEN2, PXMP2, INO80E, GPR137B, ERBB4, MAP6, VASH1, PYGL, THSD4, PA2G4, PLSCR4, N4BP3, HS1BP3, ZKSCAN8, TMEM115, ANAPC4, CILK1, OPTN, GINS2, FUCA1, F7, ARFGAP2, ADO,
RAB40C, ROMO1, MFN2, ELP4, KIF20A, MRPL27, COQ8A, MITF, GPR155, KLHL7, CIAPIN1, ARPIN, DDX1, THBS3, GLRX2, ACVR1, MCM3, CDKN2A, RIMS3, ZBTB12, HILPDA, GFM1, PDLIM7, ZMAT3, PVT1,
NRIP1, IMMP1L, CAPN1, ASF1B, TMEM238, LGALS1, NDUFS1, CSF2RB, MICAL2, IFITM10, TMEM177, EEF2KMT, CAPG, MLLT1, LRRC71, TMEM168, ACTN1, SH3BGRL, MRPL17, FTH1, DCBLD2, EXOG, ASB4, GSK3A, MTMR9,
TGFBR1, MCM10, HSPA12A, B4GALNT1, APCDD1, KIFC1, MRPL46, B4GALT1, DHCR7, SWSAP1, ATG4B, APOO, GINM1, CPD, MPV17L2, FGF11, DRAM1, PIEZO1, PRKAR2B, KBTBD4, BLOC1S6, GNE, CLPP, SSU72, PAQR4,
ACADS, MAN2A2, NUDCD2, POGLUT2, CRYZ, BSG, PARL, APEX1, CTSD, PEX2, ECI2, POLH, LIPH, RGMB, MRTO4, TMEM127, BHLHE40, SELENON, SLCO2B1, CD101, CENPE, CYB5B, EIF2B3, NBN, TCF7L2,
RBM7, BAG4, TAMM41, CINP, MGAT1, ARSB, TRMT2A, DOP1B, IMP4, ANLN, CEP57L1, RNF11, CRAT, CACUL1, DOLPP1, B4GALNT2, CFAP43, EXOC3L4, SFXN1, PLA2G15, NRP2, AIFM2, LCMT1, PROM1, SORT1,
SLC7A2, UQCC1, PLEKHH3, CEP55, CNNM2, STX4, SULT2B1, ACBD5, FECH, GNPTG, NGRN, TMEM144, TMEM218, EEPD1, NQO1, ATL3, CRACR2B, HOOK1, KLC2, ECHDC1, SMC2, GPS1, BFSP1, FBXO7, NPAS2,
LMNB2, TACC3, UBE2E1, PPIA, GTF2IRD2, RND2, DBI, PPP1R12B, MYH9, NDUFS6, SERPINB12, CLDN12, PUS1, NCOR2, WNT5B, ATAD5, GTSE1, TTC8, TMEM220, TELO2, PTP4A1, NME7, SLC7A5, ABCB10, DHX32,
TANC2, RUSC2, UGDH, HPN, PHF13, LYPD6B, LIX1, GRPEL1, CASP9, CCBE1, TOR1AIP2, ZFP28, NDUFA10, ADCK1, PRKACA, CCNY, CDCA5, COMTD1, TMEM202, ZMPSTE24, RNPEPL1, SH3GLB1, TSTD2, FAM167A, WDR6,
COMMD2, PHGDH, COMMD6, MTCL2, RIC1, TTC16, SDC3, PLEKHM2, ILF3, PHOSPHO2, TMEM120B, MPC1, ZBTB1, HES6, MDH1, TRIM46, MASTL, ATP5F1B, TBC1D9, MTMR7, BRCA1, VAPB, RNH1, MRPL16, SHMT1,
ZSWIM1, YIF1B, PTPN12, RAD51, CHADL, SMAD1, CCDC166, TUSC3, PDXDC1, ZDHHC8, FBXO30, EGR2, CDON, CHTF18, WDR91, CEP170B, SNX24, TSTD3P, ELAC2, RRAGC, PEBP1, PIGF, CENPF, PRCC, FUCA2,
LASP1, DLAT, CCDC90B, DLD, CTNS, TRAP1, DDIAS, SLC38A10, RFNG, SNX7, LLGL2, LARGE1, FAM120C, ATP6V1E1, SLC35G1, TTF2, EXOSC4, SKA1, RABEPK, NEIL3, LEPR, TPP1, PRELID3B, TUBG1, TMED4,
MT-ATP8, TMEM86A, TM7SF3, SREBF1, ATAD2, ABCF2, NNMT, ANO8, SLC5A6, DSCC1, MAD2L2, C5AR2, CDC7, SIGLEC1, PROCR, TTC3, VPS41, CENPO, CITED4, COQ7, PCNX4, TBL3, SHROOM4, LRATD2, PAFAH1B3,
LSAMP, NDUFA1, DPY30, OSBPL9, TMEM64, F11R, SLC2A8, CBY1, FAM91A1, MTF1, ANGPTL4, IFI27, IQGAP3, DTX4, AGBL3, TXNDC17, PXMP4, SLC35B3, TRIM37, HMGN1, NDUFV2, AXL, OLA1, ARHGAP25, CD24,
TTC13, KCNA3, METTL18, TMEM198B, SLC3A1, GPC5, HAUS2, SIRT6, SPATA25, TOPORS, MED23, TIMM9, VAMP8, DYRK1B, NECTIN2, STK25, MRPL28, WBP1, EEF2K, ACOT13, MAL2, PITPNB, MOCS2, FKBP1B, ARAF,
PTPN3, ALS2CL, MRPS12, GMFB, PDIA5, FXN, PSMF1, FZD8, BCKDK, MMAB, TRMT10C, TUBA4A, MAP1B, RBMX2, MARCO, NAT2, MLKL, PPA2, BRCA2, AMACR, MMP19, WDR83, FKBP11, DTNBP1, OIP5,
ABHD14B, ABHD12, MYO1D, YWHAG, MR1, ATP6V1D, GIT1, SFXN3, IDH2, RNF26, LPL, GRWD1, SLC67A1, TRPM5, TACO1, EPCAM, KIFAP3, POMT2, BCAT2, MCCC1, MIGA2, PCCB, DNAJA2, BNIP3L, SIGMAR1,
PALD1, MKRN2, DNAAF2, SMPD2, SFMBT1, TMEM14A, SNX9, GSTM4, ANKRD13B, CCNB2, MUL1, GNL1, TMEM186, MMD, BIVM, SLC39A2, DTL, DCTN5, WDR35, REEP5, PALB2, IGSF3, GPRASP3, ADGRB3, FZD7,
ODC1, ZGPAT, PDSS2, CMTR2, NIPA1, SCAPER, CCDC34, NCDN, HDAC9, ATP6AP2, HPRT1, ALDH3A2, ARF3, DMAP1, TANGO2, KCTD13, NOL4L, SLC39A3, TMEM245, LONRF3, UBAP2, PIP5K1C, TRPM1, HSDL1, LPCAT3,
PTDSS1, PNO1, SYNE1, BPNT2, PCYOX1, GTF2H1, CIDEC, ACOX1, PPP1R9A, NUDT9, UTP20, HIC2, POLR2F, ASTN2, NLN, FBXL14, PGRMC1, LRRC58, CCS, POLR2I, RNF185, SCRN3, BTBD6, ENKD1, SKA2,
EBPL, GLTP, TPRN, MRPS22, HINT2, CD274, LYRM4, PMVK, ZSWIM3, GHDC, DCTN3, UBB, MANEA, TBXAS1, SLC30A6, PGM2, ETAA1, SIRT2, NETO2, CHCHD10, GAPVD1, MFSD11, BEND6, TMEM106C, FGFRL1,
SLC9A4, TIGAR, MAPKAP1, PRICKLE3, NT5E, APEX2, DST, UFM1, ZSCAN22, GNB5, CPNE8, VHL, ITPKA, FDX1, VPS39, WBP2, AEBP2, INCENP, RORA, NDUFS5, CYB5A, ANXA4, NMT2, F8, DENR,
SLC37A4, MTIF3, TBC1D24, DCTN2, CRELD1, POLR3G, MICAL1, CACYBP, AGPAT3, ST7, SMARCAD1, NAPA, LIX1L, SLC25A39, NAV2, POLE, ACP1, ATRAID, KCNH4, CDH1, SMYD4, RALGDS, BBS9, TSFM, VMA12,
NR3C2, ABHD16A, HACL2, COPZ2, GGTA1, CMC2, DVL2, ADARB1, XPNPEP1, WDR25, KLHDC4, PEX11G, EXOSC5, SUSD1, ATXN10, ACADVL, MEIS3, CTNND1, UHMK1, TENM2, CIAO2A, CTTN, RRM2, PEX11A, PLCD1,
SKIC8, RNASEH2B, CEP70, FAM217B, STAMBP, NCAPG, FBXO44, LIPN, APTX, TBC1D19, OAF, SLC39A11, C2CD2L, PELI2, SNX12, UFSP1, ALG11, ANKRD39, TMEM134, ARHGAP29, STX6, AKT1S1, PDZD9, WDR19, GTF2H2,
UBE2Z, SLC39A14, AGL, NR1H3, TRMT5, BOLA3, PTGER2, LUZP1, PIMREG, QPCTL, GNPDA2, COMMD5, RAB37, FAHD2A, FAM78B, NCAPG2, CCDC86, SNX19, MTHFD1, CDKN3, IFT43, SLC35D4, RUFY4, MOSPD2, DMAC2L,
VMAC, GLB1L, GLB1, UEVLD, ARL8B, FHOD1, ALG3, ATP5MC1, GAPDH, TUBB, EID2, PLCG1, ATP6V1C1, NHP2, SURF2, CKAP5, TRADD, DPM2, TDRD3, COX6B2, HMGCS1, HIBADH, PNKD, DNAJC4, PRICKLE2,
MATN2, NAPRT, TMEM11, RTN3, PSMD7, ADHFE1, CHIC2, DUSP23, CDCA4, ULK2, BTF3L4, METTL13, NR2F6, CD68, ITGB2, PRC1, CHEK2, ZWILCH, FRMD4A, MZT1, TRIM47, SLC25A40, PON2, CREB5, PIGK,
WASHC3, MRPS30, UBALD1, PTPN23, NDC80, TMTC3, MVB12B, OPA3, TNFAIP1, ABCB8, GPR180, SGTA, ITGB1, IFT140, NIPSNAP2, UBXN6, BTBD19, PIK3R2, C1QBP, KLHL26, NCEH1, UCP2, ABHD14A, SNX11, ZFAND2A,
RPL7L1, CLEC1A, TMEM135, PKMYT1, ARHGAP5, MAML2, RPGR, TMEM231, PIK3C2B, OCLN, RSPH9, OSGEPL1, FKBPL, ZNF318, EDEM3, DNAJC5, CCNF, PRR15, MRPS18B, PFKP, SCD5, ARHGAP24, RGL3, MECR, POLR3D,
FTO, B3GNT8, INAFM1, UBXN2A, GRHL1, PLEKHA6, GCA, CREB3L2, MORN1, GMDS, ELMOD2, RDH14, MYBL2, MAK, TTLL11, STIM1, TRIM44, CLUH, RUNDC1, MRTFB, ECE2, ADK, AVPI1, MAN1C1, SLF1,
DNMT1, SYPL1, SLC25A10, TMEM256, SDK1, LEPROT, ZC4H2, TMEM70, KRT19, ABCC5, ABHD17C, NID2, PKP4, SIK2, POMK, LAPTM4B, POU6F1, TRIM6, TUBA1B, VEGFB, WDPCP, PTPRT, SLC67A2, VAC14, YARS1,
AGBL4, SNX33, NAXD, PGAM5, CDCA2, GNA15, IGSF10, PIK3AP1, KLHL22, NUDCD3, TMEM138, HSBP1, UCHL3, BCAP31, FBLN5, ULK4, CDK14, E2F1, TANC1, CDC20, NDUFA5, NPEPPS, PRPF31, CNDP2, ERAL1,
PLD1, DNAJC30, SPACA9, PHLDA3, ATRIP, PRMT9, MRI1, LIG1, AGTRAP, URGCP, SIN3B, MNS1, PLXNC1, STT3B, ANO6, GYS1, SLC35B1, RAD51D, TBC1D12, GTPBP10, HS6ST1, NMNAT1, FBLIM1, PDE3B, SMPD5,
LETMD1, MRGPRE, PLD3, SRPK2, NDUFB6, TERF2IP, PLA2G2D, CEP19, CD164, PDGFC, MORF4L2, CAMK1, BLVRB, HEXIM2, THEM4, DCC, SEC22C, LSM1, TRAPPC3, NOC3L, ATPAF1, FURIN, VSIG10L, UGP2, CCND2,
GNS, ZKSCAN7, RILP, MESD, IVNS1ABP, KNL1, SPRY1, IL36G, TLE2, KCNH7, CCNE1, WSB2, KNSTRN, COMMD7, SLC9A5, THOC1, AHDC1, ATP6V0D1, UFSP2, R3HCC1, TMOD3, SEC22A, GSG1, WDSUB1, GGACT,
SLC25A36, GGT5, MCAT, PMF1, GMNN, CXCR1, TBC1D10B, EXTL2, CREG2, CFAP119, PROS1, TLCD3A, IGF2BP2, SND1, FARSB, GFUS, SLC7A6OS, AGMO, DAP, BLOC1S5, GPAM, MYO3B, TMEM17, USP11, SNAP29,
SLC49A4, SLC39A1, SNUPN, PDZK1, SERPINE1, TSPAN17, CD151, ABCD3, NCF1, KIF1C, BMI1, RMDN1, UCP3, ARHGEF2, GAS2L3, DUSP13B, EARS2, ACAA2, TMEM141, SH3TC1, ZNHIT2, PRPF3, LIG4, MAN2B1, FAM135A,
GPATCH4, IARS2, CSF2RBP1, QRSL1, ADCY3, IVD, SNAPIN, MYO1E, TTK, DIP2A, ARHGEF39, ARHGEF3, MARVELD2, NUCKS1, PSMC2, RAD50, ICAM5, WDR75, ERI3, TTC7B, UBQLN2, LCLAT1, LRRC27, LCA5, ATP5MC2,
RCL1, MRPS18C, DCUN1D4, EPM2A, EXO5, RFXANK, MVK, ULBP1, CTSF, MAG, KLHDC1, USP20, FAM3A, PRXL2C, ABHD5, SRI, SUMO3, RAMP1, CCDC6, KIF7, DGCR6, DECR2, AKIP1, STK35, DHCR24,
FASTKD3, BPGM, HVCN1, PRRT1, NCK1, TADA2A, PSMC3IP, PSPH, PTCD1, CCNI, TESMIN, GUK1, SLC38A7, TLR3, TRAIP, PDE4A, SUOX, GDI2, PTPMT1, OSBPL1A, DUBR, MAPK6, DAPK1, MRPS23, ADRB2,
DUSP28, TIPIN, ITGB3BP, SEPHS2, DNAAF10, L3HYPDH, RNFT2, POLD3, MINK1, SRD5A1, LRRC3, MCM6, AP1G1, PCMT1, CDC34, RMDN3, MLF2, TEX264, RAB19, CHAF1B, HYAL2, WDR7, LETM1, TRAPPC11, GCLM,
TRUB1, COQ5, UBFD1, RUNX2, SORBS3, DCAF13, PBX2, ACOT2, LRP4, REEP4, MYO3A, PDK1, ANKRD42, BAZ1A, APLP2, ADAM22, HACL1, B3GNT3, UBLCP1, GDE1, TXNRD1, TST, TFAM, IFT46, XYLB,
MAOA, PTGR1, NEU1, PLPP3, KCNK5, SCRN2, GSTT2, ADGRL2, TBCA, DDB1, CARD11, PDK4, TBC1D30, ATP9A, SLC9A7, CAPN15, RIOK3, BNIP1, PPM1J, NUDC, MRPS26, CDC37L1, MARVELD1, CNTNAP2, CD22,
GET3, SLC66A3, PDIA3, CPTP, VWA8, NOP9, AGAP1, CRYL1, WDR5, RABL3, CTPS1, ECD, CX3CL1, UTP6, COIL, RNFT1, SH3BP5, C2, TMEM165, SMPD4, ANKRD24, ZDHHC3, TJP2, CAPN12, ACOX3,
TTC4, ARHGEF12, TMTC1, DTX3, RPP25L, WLS, RAB1B, TLE6, BOK, ACSF2, APP, MAMLD1, GLUL, GOLT1B, CPNE5, KIF5A, GORASP2, MGAT4A, POLQ, RIPOR1, ITGAD, CTSA, KIF1B, SENP2, CUL4B,
TFEC, RRP8, PDE6A, ARHGEF7, BHLHE41, CDK1, PLS3, PDE4DIP, METAP2, RBMS3, PFKFB1, CDC45, PI4K2B, FFAR4, MGAT5, KLF8, PRDM16, CNOT12, MRPS2, AGO1, MRE11, NOL6, DUS1L, CDCA8, ELL2,
PLEKHN1, ETFA, CD81, TLE1, MRM2, GSTO1, CHAF1A, PPAT, CD302, EHHADH, GLYCTK, CORO6, PSMG2, AFAP1, CSRP1, MEGF9, HES7, CFAP157, HSPA2, HMG20B, MTRF1L, PRKCA, CCDC32, NFS1, PITRM1,
SKI, HSPA9, AKAP5, DENND4C, NATD1, PTGES2, CTNNB1, SLC33A2, COX7A1, MXD4, TYMS, TMA16, PPP1R16A, AIMP2, STIL, JOSD1, ZSCAN2, CIB2, SLC15A3, PPP5C, ALDH6A1, FZD4, COLEC12, CDC25C, VPS33B,
RFC5, IDUA, SHQ1, CD9, CPT2, MSL3B, MMP24, CD200R1L, ACP2, WDR62, VSIG10, SOD2, EMC7, ALDH7A1, GALNS, HMBS, VPS50, KIF24, BSN, CHAMP1, SLC17A9, HMGCL, FAM3C, IQGAP1, TSEN15,
MACROH2A2, DNAL4, VPREB1, SPP1, ATP6V1G1, OXNAD1, MFHAS1, MRPS18A, CERCAM, CKAP2L, TLN2, SH2D7, COMT, SDHAF2, ADI1, SBK2, CLEC6A, LIMA1, TPK1, CDIP1, TSSC4, VDAC1, SPNS1, P2RX6, HAVCR2,
MRPL13, DENND10, UBAP1, ARSG, ERGIC1, ESYT2, SH3PXD2B, GPN2, CC2D1A, AP1S1, CNR2, UQCR10, PHF23, TEFM, MARS2, MYO19, CNTLN, MAVS, HADHB, ACACA, CASP7, REXO2, PGRMC2, SCARB2, TMEM53,
MYOF, ABR, RFX5, SLC22A5, P2RX5, QSOX2, SPINT2, MRPL40, LAMTOR2, SGSM2, IPO8, NCSTN, ZCCHC3, PLP2, MIS18BP1, MYCBP, ALAS1, MANBA, LANCL1, FARS2, DAGLA, PSMC4, TK1, PUS10, CISD1,
NDUFB4, CBR4, HSPBAP1, NUBPL, STMN1, PRRG2, MRPL55, CLEC16A, PRSS36, PARVG, COLGALT1, NUDT19, AURKA, IGSF8, PRIM2, LRRC75A, JKAMP, CDPF1, PON3, ACOT4, CCDC71, INTS5, JAGN1, TOP1MT, DPY19L4,
SGO1, MB21D2, PCED1B, TMEM18, LRP11, SPECC1, MTRR, TICAM1, RAF1, FBXO5, RIDA, SHTN1, NAGA, ATG5, CTNNBIP1, RAB12, GNL3, EXT2, MSRA, NEK6, SNHG20, MAGED1, UTP4, TRAPPC5, CD200,
COMMD1, C1QTNF12, SH3GLB2, CYTH3, ADSL, LGALS3BP, ANKMY2, GPD1L, EME2, RBM19, ZRANB3, CCDC51, HACD2, PPCDC, DHRS3, PLD2, PRPF19, NCOA4, CAPNS1, SLC5A2, JADE1, DFFA, TIPE3, DNM1L, CORO1C,
MPV17L, PLEKHG1, CTSS, RBBP9, KIF15, AGA, RSL1D1, CHMP4C, WWOX, PIF1, ATM, FYTTD1, C1RL, PIP4P1, ENGASE, NR2C2AP, FLOT2, FNTA, TMEM106B, MFN1, IDH1, SORD, MMGT1, AMZ1, G6PC3,
ANKRD46, DHFR, TEX9, RDH13, PPP1R3E, BRICD5, PLSCR1, KLHL25, SNX32, RNF157, PFDN1, RPAP3, MBD3, IFT122, PSMC3, SRM, FFAR2, UBASH3B, MYO7A, PNPLA2, NDUFA8, FSD2, ERLIN2, SMIM19, PSMB6,
COPS5, BCDIN3D, RHOC, TMEM63B, COG4, MERTK, DPP7, NRG4, XTBD1, IL36R, HSDL2, KIF13B, EIF1AD, FBXL9P, STAP2, ATP6V1A, CCDC85B, TMEM167B, RAD51AP1, PIK3R4, CIMIP2A, CD63, SARAF, PASK, AARS1,
DHX33, MINPP1, LPP, PTRH1, PRIM1, TBC1D7, DIP2C, KIF4A, JUP, TK2, SPCS1, EXO1, IL7, CD2, RANBP6, FAM89A, CDC42BPA, NDUFA12, ACTN4, MCAM, NIPA2, MIEF2, PTPDC1, P4HB, LDLRAD4,
MT-ND1, MTAP, PLEKHM1, LZTS3, RAB18, LTC4S, GRINA, ITPRIPL2, BLVRA, UBIAD1, PLTP, AAR2, TBCC, NDUFAB1, RTF2, ACTC1, ATOSA, RUNX1, CHMP1A, MAP1S, BOD1, KIF18A, INSL6, MGST2, DDX18,
SLC61A1, CPPED1, TAFA3, SCAMP3, WRNIP1, TNS1, ACTR6, OLR1, PSMA8, S100A10, NIF3L1, RNF103, SLC5A11, PTGES, TEX261, ITFG1, TMBIM1, YIPF6, ARPC5L, PLA2G6, NUDT18, ELOVL1, MICU1, SMARCC1, COPS7A,
ACAD9, ADAM10, CRPPA, SLC48A1, PRELID2, NUF2, ACAD8, FRK, ERI2, COQ4, TUBB4B, ME1, CCDC25, ADGRG1, TAX1BP3, NDUFV3, SPC25, CCDC181, DISP1, ITPA, DCTD, ZSCAN21, CNNM3, LSS, CTSZ,
MSRB1, PEX10, AAAS, SEC14L2, CHCHD6, MED22, FDXACB1, SAMM50, DDX39B, DIS3, FAHD1, MROH1, PSME3, PKP2, NKIRAS1, ABCA5, COASY, TYW5, MMACHC, AMZ2, CHD5, TMEM132A, TSPAN32, GPAA1, HAUS7,
PABPC4, GLOD4, DPP3, APRT, MLH1, SPC24, MICU2, SLC7A11, TDRKH, DDRGK1, PRUNE2, CMAS, DLGAP5, CBR3, ADH5, CDKL2, TIMM8B, TSEN2, FITM2, RAB11FIP3, SLC35F6, POLD4, TOB1, ALDH1L1, EPOR,
KPNA6, FASTK, EFEMP2, BCAS3, GABBR1, CETN2, GINS3, SLC6A4, GAL, KYAT3, USP5, POLR2K, LSM2, POMGNT2, YEATS4, CAPN7, ALDOC, PSAT1, CIT, PPIP5K1, SNN, SNAPC2, SPINT1, CEP89, SLC25A4,
SCFD2, ALKBH6, PLK3, LRSAM1, DOK4, RRS1, IMPACT, RRM1, SIRPA, REPIN1, ARFGEF2, RETREG2, SOBP, HAGHL, GLCE, LONP1, AP5S1, RNF146, AP3S1, CROT, HACD3, CH25H, CKS1B, RGS19, PTMS,
FKBP9, FZD1, HSD17B12, GEMIN6, KCTD7, KIF2C, SPRYD7, TTYH2, BCAM, BAHD1, STAM2, PLGRKT, DMD, BZW2, EI24, CYSTM1, DUSP3, WDR90, RXRA, MGST3, CARHSP1, VPS11, LIF, ITGAX, HEY1,
TMEM14C, UBE2C, PRR11, PRMT2, CLMN, USP22, NTN4, EFCAB14, TIMM50, NEK2, GNB1, RAD54B, PNPLA7, C1D, AIG1, NCKAP1, MYC, SLAMF6, NUMB, SAV1, GALNT6, PERP, PATJ, TRIM29, PPCS,
MELK, FNDC10, INTS12, APLF, TMEM81, UQCR11, COL15A1, TBC1D9B, CAPN2, CSTB, GOLM1, MSANTD4, POU1F1, EXOC7, CPT1A, APPL2, PCMTD1, ATG4A, PTER, ECH1, SHMT2, TARS3, TECPR1, HYPK, GRID2,
NOL12, UBE2G2, ACYP2, CENPM, MICAL3, KPNA7, HDDC2, NANOS1, TBC1D2, MACROD1, MRPL12, GLI1, FANCD2, APLP1, GTF3A, RFC3, UNG, BLTP3A, MCOLN2, EML2, TMEM201, BDH1, POLR1G, LMBR1, CTTNBP2NL,
HR, SGCB, SUPT7L, PIGP, ANAPC2, ASAH1, SLC46A1, PNPT1, SCYL2, EHBP1, VIPR1, ALMS1, CCDC126, HAUS1, WDR76, NEIL2, BUB1, NDUFA11, ZBTB32, INKA1, BMPR1A, PLAAT3, DALRD3, S100A11, COQ6,
LIPT2, NADSYN1, TMEM82, SLC25A42, TMEM129, PPIL1, ANXA2, NCAPD2, RPP40, GPATCH11, ZBTB8A, CDKN2B, TBC1D4, ANAPC5, IPPK, COX5A, ERCC6L, ETFB, CKAP2, ENDOG, HTR2C, HECTD3, RNF17, ACSL1, MLYCD,
MAST1, TMEM9B, MLH3, SETD6, THAP7, TBC1D13, P2RY13, AFP, CCNA2, VAT1, HMOX2, SDHAF3, TOMM70, ATP6V0E1, RAP2B, ATP5IF1, AKR1A1, FCGRT, DNMT3A, PEX14, TRIM32, CENPU, IFT27, TPBGL, GAA,
SEMA4B, UNC5A, FN3KRP, CDV3, DENND2A, FASTKD2, DNAJC2, SBF2, AP3M2, PKIB, MAP4, GAS2L1, NUP37, TCTA, FBXO22, SPTLC1, PDE4D, B3GLCT, TICRR, AGRP, MMS22L, FEN1, PTPN7, SARDH, TBCB,
RAB29, AAMDC, NIBAN2, GAK, TBL1X, SLC39A13, ARL2, TRMT2B, LRRC59, TTC21B, TWNK, HEBP1, TLCD2, ADCY7, TRIM16, COX18, SMPD1, TCAF1, STXBP2, CDC42BPG, RNF180, LNX2, IRAK1BP1, CCNQP1, IRF2BP1,
NEURL1B, ARPP19, UBAC1, PRODH, PARN, CHP1, RUSC1, SCO1, ST14, FER, RHBDF1, OXLD1, MKI67, FPGT, LRRC57, LRRC14, MVD, TENT5D, PARD6A, MIS12, GPR157, ZNHIT3, HMMR, DBF4, CLSPN,
NHLRC1, CENPK, GPNMB, LRP8, SMC4, UXS1, KANK3, EMC2, LACTB, PLIN2, ABCG1, GOSR1, ZFP41, FLVCR2, SYCE2, AWAT1, PSMD2, HASPIN, SLC25A24, ENC1, IQSEC1, LMBRD1, CDK5, CDCA3, LZTS2,
RMND5B, CLPTM1L, DYNLT3, CCHCR1, CBR1, FUOM, MCEMP1, ZDHHC6, VDR, SELENOI, MPG, SUMF1, PSMB5, RCE1, RNF144B, TM2D1, ZHX3, RPUSD1, LRFN4, UNC119, SLC7A4, CACNA2D3, HSPB6, ETFDH, ANGPTL3,
WTIP, MCRIP2, ZDHHC1, HSD3B7, DNAH11, MIPOL1, NAGLU, MBD4, CYBA, TMEM120A, CELA1, ARL6, VPS37A, HGH1, CHMP3, FIBP, COQ9, RBBP7, ORMDL3, LAMTOR1, BCAS1, FBXO36, PTTG1IP, DTD2, SRR,
ABHD6, TMEM154, ORC3, CRCP, PANK2, KAZALD1, PPP1R13B, DUT, PARP3, LIPT1, GZMM, TCHH, RNF14, TULP4, EPB41L5, MAPK3, SHPK, ABHD4, PSMD1, ARHGAP31, CEP57, RHBDD1, BCKDHA, LMBRD2, ANGEL1,
LRP1, CCNB1, AMIGO2, DEPDC1B, HOMER3, TSG101, PLIN3, DEPDC1, BTBD1, NOLC1, ADIPOR2, RRP7A, CXCL14, SYNJ2, SLC36A4, TRIP13, DYNLRB1, SCARF2, DSN1, PAIP2B, HSD17B7, SERF1A, F8A1, PCDH15, ACO2,
PTGDR2, SLC23A2, SLC22A17, PDPR, PHB2, DDX31, STRADB, NUDT8, MGLL, PSMD14, SLC30A7, SCO2, PSMC5, MCTP1, LMO4, ASB8, WWTR1, NCKAP5L, FBXO25, TIMM22, ZFYVE1, SEMA3E, GPR160, COMMD9, RELL2,
GGA2, LRRC40, SGSM3, NUCB2, VDAC2, ACO1, PLET1, FKBP8, METTL27, ACADM, PLOD1, SPATA2L, EIF3B, SDHC, PPFIBP1, ADGRA3, THAP8, SIRT5, FABP5, UBL4A, TKFC, HCFC1R1, PLPP5, TSN, NUS1,
CSPG4, MAEA, SLC12A7, ATP6V1H, TTLL5, PRPS1, NOP2, PIK3R3, HAGH, BCKDHB, EZH1, IFT52, SAPCD2, ATP6AP1, PPP2R1B, KAZN, TIMM10B, AFG3L2, OPLAH, ACSM3, CENPW, P3H3, FBXL17, HMGN2, ACTR1A,
CD200R1, USP14, RPS6KA2, BORA, WDR81, LRIG3, CCT3, ABHD2, TMEM163, FIGNL1, RARS1, KLHL9, SRP19, AJUBA, SLC6A6, SDHD, CEP78, MCOLN1, OSBPL2, GCNT2, DCTN4, SIDT2, CNIH1, SNX1, NCAPH,
IDH3A, F9, CC2D2A, LY75, IMMT, SLAMF9, KLHL3, FBXL8, CBX8, HCN2, NAGK, LYZL4, CENPQ, RAB11A, MAMDC2, SPEG, GTPBP8, BUB1B, RASAL2, IRAK2, MOCOS, POLI, TMED3, LRRC8D, ZXDC,
PITHD1, S100A1, LIPA, NECAB3, MCM8, KDM1B, SEPHS1, YTHDF2, GTF2F2, RAB32, SLC68A1, MGAT4B, MXI1, PARP16, KDSR, NET1, RHOQ, RBFOX2, ARL1, FAM168A, SLC52A3, YBX1, COPRS, ADGRL3, RARRES1,
IFT70B, NELFE, PPWD1, TRMT44, TTC39A, AURKB, DMXL2, KRT79, MRPL41, CALU, SIAE, MAP2K3, PPARGC1B, TIMM10, CDK6, PLEKHB2, NAT10, SACK1F, CLIC4, SLC41A2, HMCN1, TAF4B, PLPP1, RASSF7, MRPL11,
ACVR1B, SHROOM3, TC2N, SQSTM1, MTDH, SCAP, DCTPP1, SPSB2, TPRKB, TSC2, NT5C2, GCNT1, MAPRE3, COQ10A, GLRX, MSRB2, IRGQ, PLPBP, CPED1, GOPC, HADHA, TOR2A, TMEM41B, SPRYD3, DPAGT1,
NUP58, EMILIN1, MEGF8, SRD5A3, KIF18B, CLEC1B, EXOSC9, HAUS4, OTUD6B, DYNLL2, PPARG, CSNK1G2, SAMD8, DOCK3, CLCN7, TTC33, CYP2R1, DAG1, NUP85, L2HGDH, ENTREP1, MUTYH, L3MBTL2, FAM171A1, TMEM97,
RRAGD, RNF10, SLC29A1, LGI4, LRRCC1, CDC14B, GCDH, MFSD12, PRKN, RXYLT1, TGFB2, MTERF4, KAT7, PHLDB3, SYNPO, ZCCHC14, LXN, NAPG, CENPH, RAB5C, POLR3E, YAE1, PRPF4, DHRS7, ACY3,
ALDOA, EPAS1, MAP1LC3A, C2CD2, DTYMK, ARFIP2, TMEM150A, CORO2B, MRPL1, EDEM2, ZMYM3, PRXL2A, EDNRA, ZNFX1, MTBP, RPA1, DAB1, PTGFRN, KIF20B, DTNB, DRG2, ECT2, NFIA, RPP14, HMGB1,
CYB561, NEK4, LGALS8, IAH1, OGFOD3, DHRS13, COMMD10, FBXO9, GLA, TAPT1, FPGS, CENPV, THAP4, NCAPH2, CHPF, FRA10AC1, CCDC116, FAM168B, BPNT1, LAPTM4A, SPSB1, DUSP9, SLC31A2, LHFPL2, MROH8,
MTX1, SYAP1, EMC6, STAC2, PEX12, FLT1, PPP2R1A, RRAS2, RPH3A, SYDE2, PRKCSH, MED18, DDX56, MXD3, GLMP, CREG1, MRPL50, DDHD2, FBXO6, MRPS10, EPB41L1, TTC1, GSTM5, FAAP24, ITGB5,
TRIB3, ZBTB4, LYPLAL1, DGAT1, HAT1, ARFGAP3, COL11A2, FABP4, PIGS, MBLAC2, PECR, TACC2, SCD, TRIM35, NT5M, TFCP2, WDR12, VPS29, OGG1, PGAP3, TMEM140, SLC39A9, TOM1L2, CENPN, NFE2L1,
NAPEPLD, HIP1, TXNRD2, KIF16B, TXNIP, TMEM192, FBXO32, NIP7, CD82, ANO10, SPIN1, PKD2, MGMT, LMTK1, SCAMP2, CLCN3, RO60, MRPS6, B4GALT7, SPRYD4, SEC14L3, RAB3D, TMEM151A, PPP1R7, SAP18,
MCCC2, JADE2, SPDL1, INF2, CBLL1, PGM2L1, NUCB1, NCLN, RECQL4, PALS1, PAG1, KLHL42, PAFAH1B2, H1-2, ITPK1, NLRP10, TYW2, ATP6V1G2, HMGN5, ERC1, HGS, PPHLN1, RPUSD3, CEBPA, MT-CO1,
EXOC4, SNTA1, GINS1, CAV2, RAB3GAP1, ESPN, ITPR2, RBBP5, ARHGDIA, NEK9, TCTN1, DNAJC11, EVI5L, TBC1D25, KLHL27, TMEM8B, VPS18, VPS33A, ZCCHC10, SSH3, CLTB, UQCRQ, QSOX1, CHMP2B, APOOL,
TBC1D20, PRUNE1, RIMS2, TUSC2, ATXN1, MARK2, MEAK7, MTM1, ATP13A2, SMG8, SERGEF, DNAJC9, NSF, KCNN3, IL1A, RENBP, P2RY2, SACK1H, LPAR5, PBDC1, RTN2, NDUFV1, COMMD3, VPS53, ADRB1,
METTL14, NXT2, AGBL5, GPSM2, GSTZ1, MIPEP, DOLK, PUSL1, FAN1, CYB5R3, USP2, LAMTOR3, TNNI2, TMEM79, EHMT2, CENPI, TRIM68, MNAT1, BAG1, KCNIP4, MTFR2, ARL16, CDC25A, TADA1, SPAG5,
YAF2, LAS1L, ACP5, CDK5RAP2, M6PR, FMNL3, RPRD1B, NSDHL, GMPR, ERGIC3, VSTM2A, GPRC5C, PSMA6, NHLRC3, SYT2, GALK2, PDIK1L, INTS10, SAMTOR, PIP4K2C, GPD1, DGKE, PRKAA1, RFK, TTC39B,
IPO4, CNTN5, TRMU, MRC1, VKORC1L1, NPC1, POLD2, ATP10A, MAPDA, QDPR, ACAT2, TMEM41A, ASCC2, ATP6V0D2, MYO6, PSMD10, CENPA, KLHL21, GABARAPL1, B3GNT7, MRPL44, GBGT1, ATP6V1F, TRAF4, SLC18B1,
CAMLG, MTFP1, SHCBP1, TGFBR2, EIF4B, SPNS2, DTD1, CD47, NDUFAF4, FAM234B, ADGB, GALNT3, SAMD10, PLK1, POLR2G, FBXO46, BBOF1, NT5C3A, MAN2B2, THOP1, GPX4, ATPAF2, KPNA3, PWP1, ERC2,
PHB1, CD84, MLPH, FAT1, VWF, MAD2L1, SNRNP25, ACADL, PTGR3, ZDHHC12, FAH, KIF22, BRAP, CFL2, RAB13, AIDA, CLIP2, METTL17, MNMIP1, SLC9A6, CMC1, RNF135, LDAF1, SIL1, SMC6,
DSEL, HDHD5, ENPP1, PPP1CC, MED12L, IL20RB, CAMK2D, BIRC5, UQCRB, AHNAK2, PIGO, PTPN21, FKTN, WEE1, CDC23, WDHD1, RPUSD4, CDCA7L, SHCBP1L, EXOC1, CTSK, ZDHHC24, AP3D1, VPS4B, AMDHD2,
TSR3, MAST2, RBMS2, SH3BGRL2, GINS4, LGI3, PGPEP1, SLC40A1, ALOXE3, SPTLC2, NAA50, XRCC5, CHMP7, NENF, NR1D1, B3GAT2, HMOX1, E2F6, SCAMP5, FSD1L, UXT, ALOX5, DHRS7B, ZBTB14, CCDC80,
ALG10B, MOSPD1, PIR, ATG12, ATG14, ATP13A3, GNAQ, ASH2L, POLE3, STAU2, GPT2, PI4K2A, TPD52L2, GTF3C4, CIDEB, WDR41, PNPLA8, BCAR3, MREG, PDHB, TIMM23, GDF15, SGPL1, TPX2, DPH7,
RBM4B, ARHGAP39, PSMD11, CSF2RA, RAB14, DCLK3, EMC3, VAV2, HINT3, KLRG2, FIGNL2, HADH, PARPBP, GRAMD1C, RHBDF2, KEAP1, GET4, DCUN1D3, SLC9D1, BLM, ADPRS, CHPT1, DDHD1, GPR55, REPS2,
ATP5MC3, BBS4, MED19, FIG4, COX6B1, MTX2, OSCP1, ABLIM2, KIF11, NPTXR, CALCOCO1, PPP1R14B, BEST1, METAP1, TNPO2, ACY1, ROM1, CHD4, LIPF, ETFRF1, ARL11, ABCD4, UPRT, AK8, MYRF,
HOOK2, PEX11B, FASN, TPMT, PABIR2, SNX10, AMMECR1, SYN1, UAP1L1, SEL1L, SLC16A1, TCTN3, CAV1, TGM2, SAC3D1, MFAP3L, ABCG2, NUDT12, CEP68, ZGRF1, PDK2, TMEM158, NIT1, COQ3, ATAD3A,
ULK3, EVA1B, SOCS2, AKR1B10, ASPM, ZFYVE26, TTL, CMBL, DSTN, PEX19, PPT2, TRAPPC9, SERHL, PLEK, SLC43A3, MRPL43, EME1, ACD, IL18, RFX7, TBC1D32, GDPD1, GLRX5, PLXNA1, FPR1,
DENND3, DDAH1, GET1, DYSF, PDCD6, GNPTAB, TRPV2, ANK1, KCTD18, ELP6, MTX3, SNAPC5, LGALSL, DDX46, BBS7, DBT, HIPK2, LONRF1, EXOC8, MYBL1, TFB2M, TSR1, ATG10, EMC4, NOMO1,
LDHA, TMEM62, INPP5E, FAM110B, SH3BP2, FUNDC2, ANXA11, MTSS1, BCAP29, ESS2, NAMPT, TFPI, PAQR7, S1PR2, CPEB1, CSMD1, DAB2, TMEM184C, RAC3, USF2, LMNA, HDGF, HSD17B4, GDPGP1, PADI3,
SGK1, PARS2, PDE8A, DIAPH3, IGSF9, FKBP14, SLC9A2, CANT1, TSNAX, SMAP1, COG7, AK3, BST1, AGFG2, SPIRE1, CLMP, RIT1, GPR19, SEC24A, UNC13A, TBCCD1, ZNF219, MRPL51, LINS1, KIF14,
CDC25B, CD300LF, DHX29, LRRC24, ADAMTS2, RNF170, CYB561A3, DCAF1, NUDCD1, CNKSR3, SLC25A15, KYNU, MAD2L1BP, ARHGEF40, RNF181, EREG, DERL2, NECTIN3, DNASE2, PLCB2, CIAO3, FOXM1, LILRA5, PPP2R5D, MRPS7,
SLC25A1, MAGEE1, AP3S2, LAP3, PWWP2B, NHERF2, MCOLN3

Gene list: AM Differentiation 1 Misharin Et Al. 2017
